Neoplasm of the parathyroid gland
Homo sapiens, Human Phenotype Ontology gene annotations

A tumor (abnormal growth of tissue) of the parathyroid gland.

Identifier: HP:0100733
Synonyms: Parathyroid neoplasia
Parent terms: is a Abnormal parathyroid morphology; is a Neoplasm of the endocrine system
Child terms with annotated genes: Parathyroid adenoma (17); Parathyroid carcinoma (5)

Genes with this phenotype in their diseases (2):
- IDH1 (isocitrate dehydrogenase (NADP(+)) 1): Maffucci syndrome (ORPHA:163634, occasional)
- IDH2 (isocitrate dehydrogenase (NADP(+)) 2): Maffucci syndrome (ORPHA:163634, occasional)

Further genes annotated to more specific terms (16):
- IFNG (interferon gamma)
- CLCNKB (chloride voltage-gated channel Kb)
- TSC1 (TSC complex subunit 1)
- NF1 (neurofibromin 1)
- ZFX (zinc finger protein X-linked)
- GCM2 (GCM transcription factor 2)
- CDKN2B (cyclin dependent kinase inhibitor 2B)
- CDKN1B (cyclin dependent kinase inhibitor 1B)
- PRDM10 (PR/SET domain 10)
- CDC73 (cell division cycle 73)
- RET (ret proto-oncogene)
- SLC12A3 (solute carrier family 12 member 3)
- MEN1 (menin 1)
- FLCN (folliculin)
- CASR (calcium sensing receptor)
- TSC2 (TSC complex subunit 2)
